Slitrk5
Mus musculus, miEAA, miRTarBase mature

microRNAs (5):
- mmu-miR-301b-3p
- mmu-miR-541-5p
- mmu-miR-24-3p
- mmu-miR-19b-3p
- mmu-let-7b-5p
